Organism: Homo sapiens
Source: Enrichr library Orphanet Augmented 2021
Set type: genes associated with a disease
Resource: http://www.orphadata.org/

Genes (101):
- CD300LB (CD300 molecule like family member b)
- TIFAB (TIFA inhibitor)
- CLEC10A (C-type lectin domain containing 10A)
- CD14 (CD14 molecule)
- P2RY2 (purinergic receptor P2Y2)
- NFAM1 (NFAT activating protein with ITAM motif 1)
- S100A8 (S100 calcium binding protein A8)
- ASCL2 (achaete-scute family bHLH transcription factor 2)
- OXER1 (oxoeicosanoid receptor 1)
- CHST13 (carbohydrate sulfotransferase 13)
- RPL7AP64 (ribosomal protein L7a pseudogene 64)
- CD300C (CD300c molecule)
- IL1RN (interleukin 1 receptor antagonist)
- LRG1 (leucine rich alpha-2-glycoprotein 1)
- LILRA1 (leukocyte immunoglobulin like receptor A1)
- APOBR (apolipoprotein B receptor)
- TMEM176B (transmembrane protein 176B)
- FRAT1 (FRAT regulator of Wnt signaling pathway 1)
- CEBPA (CCAAT enhancer binding protein alpha)
- FCGR1A (Fc gamma receptor Ia)
- CCR1 (C-C motif chemokine receptor 1)
- DGAT2 (diacylglycerol O-acyltransferase 2)
- S100P (S100 calcium binding protein P)
- MARCO (macrophage receptor with collagenous structure)
- PRKCD (protein kinase C delta)
- ST14 (ST14 transmembrane serine protease matriptase)
- CEACAM4 (CEA cell adhesion molecule 4)
- LYZ (lysozyme)
- CYBB (cytochrome b-245 beta chain)
- FRAT2 (FRAT regulator of Wnt signaling pathway 2)
- PRSS36 (serine protease 36)
- SIGLEC1 (sialic acid binding Ig like lectin 1)
- CIMAP1B (ciliary microtubule associated protein 1B)
- AQP9 (aquaporin 9)
- C19orf38 (chromosome 19 open reading frame 38)
- S100A9 (S100 calcium binding protein A9)
- CTSG (cathepsin G)
- MS4A4A (membrane spanning 4-domains A4A)
- TYMP (thymidine phosphorylase)
- SIRPB2 (signal regulatory protein beta 2)
- HCK (HCK proto-oncogene, Src family tyrosine kinase)
- VAMP8 (vesicle associated membrane protein 8)
- TYROBP (transmembrane immune signaling adaptor TYROBP)
- SULT1A1 (sulfotransferase family 1A member 1)
- NCF4 (neutrophil cytosolic factor 4)
- PTAFR (platelet activating factor receptor)
- STAB1 (stabilin 1)
- ITGAM (integrin subunit alpha M)
- DENND1C (DENN domain containing 1C)
- CTSH (cathepsin H)
- IRF5 (interferon regulatory factor 5)
- IL6R (interleukin 6 receptor)
- FCGR1BP (Fc gamma receptor Ib, pseudogene)
- ZMYND15 (zinc finger MYND-type containing 15)
- HK3 (hexokinase 3)
- CSF1R (colony stimulating factor 1 receptor)
- ZNF467 (zinc finger protein 467)
- SERPINA1 (serpin family A member 1)
- ADAP2 (ArfGAP with dual PH domains 2)
- KCNQ1 (potassium voltage-gated channel subfamily Q member 1)
- FCER1A (Fc epsilon receptor Ia)
- CXCL16 (C-X-C motif chemokine ligand 16)
- RNASE6 (ribonuclease A family member 6)
- SIGLEC5 (sialic acid binding Ig like lectin 5)
- MYO15B (myosin XVB)
- FOLR2 (folate receptor beta)
- MAFB (MAF bZIP transcription factor B)
- HCAR2 (hydroxycarboxylic acid receptor 2)
- SIGLEC7 (sialic acid binding Ig like lectin 7)
- HCAR3 (hydroxycarboxylic acid receptor 3)
- LILRB2 (leukocyte immunoglobulin like receptor B2)
- MS4A14 (membrane spanning 4-domains A14)
- TLR8 (toll like receptor 8)
- TNNI2 (troponin I2, fast skeletal type)
- FCER1G (Fc epsilon receptor Ig)
- TMEM150B (transmembrane protein 150B)
- CES1 (carboxylesterase 1)
- RNASE2 (ribonuclease A family member 2)
- CD300LF (CD300 molecule like family member f)
- RXRA (retinoid X receptor alpha)
- ASGR2 (asialoglycoprotein receptor 2)
- P2RY13 (purinergic receptor P2Y13)
- CSF3R (colony stimulating factor 3 receptor)
- ADORA3 (adenosine A3 receptor)
- MNDA (myeloid cell nuclear differentiation antigen)
- PTPN6 (protein tyrosine phosphatase non-receptor type 6)
- SPI1 (Spi-1 proto-oncogene)
- C1QA (complement C1q A chain)
- FBP1 (fructose-bisphosphatase 1)
- HAL (histidine ammonia-lyase)
- SYK (spleen associated tyrosine kinase)
- VSIG4 (V-set and immunoglobulin domain containing 4)
- TNFSF13 (TNF superfamily member 13)
- CEBPB (CCAAT enhancer binding protein beta)
- ZBTB7B (zinc finger and BTB domain containing 7B)
- CEBPD (CCAAT enhancer binding protein delta)
- MPEG1 (macrophage expressed 1)
- CFD (complement factor D)
- CSTA (cystatin A)
- ARHGAP27 (Rho GTPase activating protein 27)
- FCGR1CP (Fc gamma receptor Ic, pseudogene)

Set: Acute myeloid leukemia with CEBPA somatic mutations ORPHA:319480
